Gene list: Cancer Cell Esophagus Human
Species: Homo sapiens
Database: Enrichr library CellMarker 2024
Set type: marker genes of a cell type
Resource: http://bio-bigdata.hrbmu.edu.cn/CellMarker/

Genes (18):
- UBXN10 (UBX domain protein 10)
- CD3G (CD3 gamma subunit of T-cell receptor complex)
- EPCAM (epithelial cell adhesion molecule)
- SYNE3 (spectrin repeat containing nuclear envelope family member 3)
- CD1C (CD1c molecule)
- SOX2 (SRY-box transcription factor 2)
- KLRD1 (killer cell lectin like receptor D1)
- VCAN (versican)
- CYFIP2 (cytoplasmic FMR1 interacting protein 2)
- CD163 (CD163 molecule)
- TGM2 (transglutaminase 2)
- CD19 (CD19 molecule)
- HOXC10 (homeobox C10)
- IL3RA (interleukin 3 receptor subunit alpha)
- KRT5 (keratin 5)
- CD274 (CD274 molecule)
- HDAC11 (histone deacetylase 11)
- CD68 (CD68 molecule)
